GO term: arginyl-tRNA--protein transferase activity
Species: Dictyostelium discoideum
Database: Gene Ontology annotations
Description: Catalysis of the reaction: an N-terminal L-alpha-aminoacyl-[protein] + L-arginyl-tRNA(Arg) = H+ + N-terminal L-arginyl-L-amino acid-[protein] + tRNA(Arg).
Identifier: GO:0004057
Synonyms: arginyl-tRNA protein transferase activity
Parent terms: is a aminoacyltransferase activity; is a catalytic activity, acting on a protein; is a catalytic activity, acting on a tRNA
Aspect: molecular function
Evidence codes: IBA biological aspect of ancestor; IDA direct assay; IEA electronic annotation

Genes annotated directly (1):
- ate1 (hypothetical protein): enables, IDA PMID:30586322; IEA; IBA
